Therapeutic Target Database, literature-reported target

Drugs by highest clinical status
Investigative: Ca(2+) chelator (inhibitor); EGTA (inhibitor)


Target: Sulfur mustard-stimulated protease (SMSP)
